Transcription factor: ZNF177 (zinc finger protein 177)
Species: Homo sapiens
Database: ChEA3, Enrichr query co-occurrence library
Content: the 300 genes that most often appear with the factor in gene lists submitted for enrichment analysis

Co-occurring genes (297):
EGR1, CXCL10, ZNF559, ZNF266, TXNIP, PCDHGA5, SMIM29, SERPINB8, SGK1, BHLHE40, FOS, PXDN, HOOK2, ZNF91, GPNMB, DLEC1, PLPPR3, EFNB2, CYP1B1, HSPA2, LRIG1, NBEA, NUAK1, AURKB, EGR3,
ATF3, FGFR1, NFIB, ZSCAN18, ZNF415, CPA4, SOCS2, CCN2, THBS1, SPON2, SNCA, CXCL8, ZNF83, RGS2, CYBRD1, INSIG1, COLEC11, ZNF606, FANCA, HHAT, ID4, ZNF404, BHLHE41, JUN, DDIT4,
PCDH9, TGFBR3, IRS2, HMOX1, CREB5, PCDHB16, EFEMP1, PTPRN2, OSER1, PTP4A3, CCL2, MATN2, ARHGAP42, MAP1B, FN1, NCOA3, FZD7, MEIS2, NR4A2, CNTN1, SLIT2, CRIP2, ZFPM2, ZNF528, CXCR4,
GBP1, CFH, KCNMB3, KLF4, ZNF610, GDF15, LOXL2, SGK3, NIBAN1, IGFBP5, GBP2, FLRT2, ADRB2, IL1B, RORA, MEIS1, IFIT3, FOSB, PKN1, ID2, PDE4D, IFIT1, CCN1, MELTF, ID3,
FOXC1, ENC1, RAB31, ZNF331, ZNF135, CYP21A2, TNC, CCND1, ZBTB16, TIMP3, BCL6, RGCC, PTGS2, PELI2, LAMB1, CDKN1A, H2BC21, KLF2, NR2F1, PRUNE2, SERPINE1, HEY1, ADM, TSPAN7, LIF,
PRICKLE1, IFI44L, SERPINI1, MYCBP2, CPAMD8, CDKN1C, FYN, EGR2, ZNF43, PLCB1, MAFB, LPAR1, ISG15, FZD9, MLF2, SPOCK1, NR3C2, TLE2, LAMP3, TNXB, CREM, NEDD4L, LGALSL, GABARAPL1, FST,
ACTA2, ZNF667, IFI27, LFNG, VSIG2, GCH1, IL7R, ABCB1, GFRA1, SPRY2, BCAR3, TAGLN, CSTB, SOX4, ZDHHC11, MYLK, IFI6, ITM2C, CDH19, GEM, LIMCH1, MYOM2, SLC44A2, CACNA2D3, ZBTB20,
GATD3, EPAS1, TCF7L2, AKR1C3, DDR2, KIF21B, SLC27A2, ID1, GBP3, DUSP6, TRIM9, COCH, CDK6, KIT, SLC2A3, CADPS2, SMAD3, RHOB, BAMBI, SCD5, DEPP1, MMP1, PMEPA1, CTSB, DCLK1,
PEG10, NAP1L3, METAP2, FRZB, TNFRSF21, FHOD3, FBN2, SORBS1, ZNF577, ZEB2, SPRY1, CPE, BCL11A, COL1A1, ELL2, DLGAP5, ZNF608, BMP2, MYL9, PLAG1, PDK4, APOLD1, SHANK2, ACSM3, CRYAB,
TPM1, DPYSL2, XK, PIK3R1, F2R, SETBP1, DUSP5, AHNAK2, MACROD2, NEBL, LEF1, TRAF3, PRDM16, ARRDC4, LSP1, NFIX, CRISPLD2, SLC7A5, BEX4, SOAT2, KANK1, PTPRS, IFI44, HOOK1, PNMA8A,
TUBB2A, IFI16, ZNF493, OLFML2A, PIGU, LHFPL3, LPL, SLC38A1, SOX9, NEDD9, GPC6, HMGCS1, ZNF300, ZNF419, EPB41L3, ZNF117, FRMD4A, PRKCSH, CD69, NTM, LGALS12, COBL, CAVIN1, FZD2, THBS4,
KCNMA1, NPRL3, ZNF439, COL5A2, VIM, GATA3, ZFP37, SDK1, CNTNAP2, FAT1, CGNL1, PLSCR4, ITM2A, NRN1, AMIGO2, ADAMTS1, C2CD2, NREP, TUFT1, TIMP2, NR4A3, CCDC146
